Organism: Rattus norvegicus
Source: Rat Genome Database disease ontology annotations
Evidence codes: ISO sequence orthology; ISS sequence or structural similarity

Genes annotated directly (2):
- Clcnkb (chloride voltage-gated channel Kb): ISO from CTD; ISO from OMIM; ISO from ClinVar PMID:10831588; 1 more
- Slc12a1 (solute carrier family 12 member 1): ISO from ClinVar PMID:25741868

Disease: Bartter disease type 3
A Bartter disease that has material basis in homozygous or compound heterozygous mutation in the kidney chloride channel B gene (CLCNKB) on chromosome 1p36.
Identifier: DOID:0110144
Synonyms: BARTS3; Bartter syndrome, classic; Bartter syndrome, type 3
Parent terms: is a Bartter disease
Child terms with annotated genes: Bartter Syndrome Type 3, with Hypocalciuria (1)
